Organism: Homo sapiens
Source: Enrichr library GWAS Catalog 2025
Set type: genes mapped to variants associated with a trait
Resource: https://www.ebi.ac.uk/gwas

Genes (208):
ABCG8, ACP3, ADGRL3, AKAP6, ALX3, ANAPC4, APC, ARHGAP15, ARID4A, ARPP21, AS3MT, ASCC3, ATG13, BARHL2, BCL11A, BCORL1, BLK, BNC2, BPTF, BRWD1, BTN1A1, C2, CACNA1D, CACNA2D3, CADM2,
CAMKMT, CAMTA1, CBX5, CCDC89, CCSER1, CDK5, CELF2, CNGB3, CNTN3, COL7A1, CPEB1, CPNE7, CPQ, CUL3, DAB1, DCC, DGKZ, DIAPH3, DLG2, DUSP6, EFNA5, ELOVL7, EMB, ERBB3, ERBB4,
ESR1, EXD3, EXOC4, FANCL, FBXO9, FEZF2, FGFR1, FHIT, FIGN, FOXP1, FOXP2, FPGT, FUBP1, FURIN, FZD7, GABARAPL2, GABPB2, GATAD2B, GKAP1, GNAL, GPR173, GPR37L1, GRIA4, H4C8, HACE1,
HARBI1, HCN1, HCRTR2, HS6ST3, HSD17B12, IFT57, IRF2BP2, IRF4, ISL1, KCNG2, KCNH8, KCNK3, KCNU1, KIF3B, LMO4, LMTK1, LNX2, LRRC27, LRRN1, LSAMP, MACROD2, MAD1L1, MAML3, MAP2K3, MAP3K20,
MAT2B, MDGA2, MED27, MET, MFHAS1, MKRN1, MSRA, NALF1, NCAM1, NECAB1, NEGR1, NEK7, NEUROD6, NFASC, NKAIN2, NPY, NRXN1, NSUN3, NUP205, OPRK1, OTP, PDE1C, PDE4B, PDX1, PDXDC1,
PDZRN4, PHF2, PKN2, PLEKHA5, PMFBP1, PNMA2, PROSER3, PTBP2, PTGDR, PTPRD, PUS7, RAB31, RAD54B, RANBP17, RARB, RBFOX1, RBMS1, RHOA, RIT2, SCAI, SCN2A, SDK1, SEMA3F, SEMA6D, SERPINA1,
SHTN1, SIKE1, SIPA1L2, SIX3, SKOR2, SLC44A2, SLC52A1, SMC5, SMIM19, SMYD2, SNTG1, SNX29, SORCS3, SOX5, SP4, SPEG, ST18, ST3GAL3, TBC1D5, TCEAL2, TCF4, TEAD1, TENM2, TERF1, TEX36,
TFAP2D, TMEM18, TMEM182, TMEM26, TNNI3K, TNRC6A, TRAF3, TRPS1, TSACC, TSHZ2, TSNARE1, TTC27, TTLL11, TYW3, UHRF1, UNC79, UNCX, UTRN, VPS26B, VRK2, WDR24, WWOX, XKR3, ZBTB46, ZDHHC21,
ZIC4, ZNF292, ZNF394, ZNF423, ZNF518A, ZNF521, ZNF608, ZNF804A

Set: AGE AT FIRST SEXUAL INTERCOURSE
